# long-term memory (GO:0007616)

Organism: Drosophila melanogaster
Source: FlyEnrichr library GO Biological Process 2018
Set type: genes annotated to a Gene Ontology biological process

Genes (73):
Adf1, amn, Appl, arm, armi, arr, Atx2, be, bsk, CaMKII, CASK, cer, CG1910, CG4612, CG5541, cher, CrebB, dbr, Ddc, dikar, dome, Dysb, eas, EcR, fabp,
Fmr1, for, G9a, Gclm, Gld2, gry, HDAC4, hiw, Hn, hop, klg, kra, meng, mGluR, mld, Mob2, mol, mura, N, neur, Nf1, Nmdar1, Nmdar2, orb2, osk,
per, Pkc98E, pst, Ptp10D, pum, pxb, Scamp, Socs36E, spoon, sra, Src64B, Stat92E, stau, Su(H), svr, teq, Tob, Tomosyn, Ube3a, upd1, vsg, wg, wnd
